# PMC12263605-DataSheet1.pdf-247-LTF_LTF

Organism: Homo sapiens
Source: Harmonizome dataset Rummagene Transcription Factor Associations 2026
Set type: transcription factor
Association: gene-transcription factor associations from automated text-mining of biomedical literature
Measurement: association by text-mining

Genes (40):
- RETN (resistin)
- SCNN1G (sodium channel epithelial 1 subunit gamma)
- LHX3 (LIM homeobox 3)
- RB1 (RB transcriptional corepressor 1)
- COL2A1 (collagen type II alpha 1 chain)
- LBR (lamin B receptor)
- ZBTB16 (zinc finger and BTB domain containing 16)
- CACNA1A (calcium voltage-gated channel subunit alpha1 A)
- ADAMTS13 (ADAM metallopeptidase with thrombospondin type 1 motif 13)
- PPOX (protoporphyrinogen oxidase)
- CHRNA1 (cholinergic receptor nicotinic alpha 1 subunit)
- POLD3 (DNA polymerase delta 3, accessory subunit)
- MICU1 (mitochondrial calcium uptake 1)
- KMT2C (lysine methyltransferase 2C)
- KCNE1 (potassium voltage-gated channel subfamily E regulatory subunit 1)
- IL18 (interleukin 18)
- TGFBR1 (transforming growth factor beta receptor 1)
- PTH (parathyroid hormone)
- COLQ (collagen like tail subunit of asymmetric acetylcholinesterase)
- HSPB1 (heat shock protein family B (small) member 1)
- GYPC (glycophorin C (Gerbich blood group))
- YAP1 (Yes1 associated transcriptional regulator)
- POLD1 (DNA polymerase delta 1, catalytic subunit)
- MUS81 (MUS81 structure-specific endonuclease subunit)
- MT-ND5 (mitochondrially encoded NADH dehydrogenase 5)
- ERCC4 (ERCC excision repair 4, endonuclease catalytic subunit)
- PARN (poly(A)-specific ribonuclease)
- NFE2L2 (NFE2 like bZIP transcription factor 2)
- HLA-DPA1 (major histocompatibility complex, class II, DP alpha 1)
- SFTPA2 (surfactant protein A2)
- PLCG2 (phospholipase C gamma 2)
- EME1 (essential meiotic structure-specific endonuclease 1)
- BRIP1 (BRCA1 interacting DNA helicase 1)
- CIITA (class II major histocompatibility complex transactivator)
- CASP8 (caspase 8)
- UBE2L3 (ubiquitin conjugating enzyme E2 L3)
- BTNL2 (butyrophilin like 2)
- P2RX7 (purinergic receptor P2X 7)
- PRKN (parkin RBR E3 ubiquitin protein ligase)
- BCORL1 (BCL6 corepressor like 1)

Study: PMC12263605
